Organism: Candida albicans SC5314
Source: Gene Ontology annotations
Aspect: biological process
Evidence codes: IBA biological aspect of ancestor; IEA electronic annotation; IGI genetic interaction

Genes annotated directly (6):
- BEM1 (phosphatidylinositol-3-phosphate-binding protein): acts upstream of or within, IEA
- CDC24 (Rho family guanine nucleotide exchange factor): acts upstream of or within, IEA
- MDS3 (Mds3p): acts upstream of or within, IEA | involved in, IBA
- RAS1 (Ras family GTPase): acts upstream of or within, IEA
- TPK1 (cAMP-dependent protein kinase catalytic subunit TPK1): acts upstream of or within, IGI with CGD:CAL0000181882 PMID:28370450
- TPK2 (cAMP-dependent protein kinase catalytic subunit): acts upstream of or within, IGI with CGD:CAL0000200060 PMID:28370450

Further genes annotated to more specific terms (26):
HOG1 GCN5 RIM15 SHA3 CYR1 CDC42 MTLA1 MTLALPHA2 GPA2 CAALFM_C112430WA SPT8 ASC1 SRV2 YPK1 SCH9 PPH21 SKN7 TOR1 RCK2 CDC28 BMH1 CAALFM_C602690CA HST6 STE11 CDC55
KOG1

GO term: regulation of conjugation with cellular fusion
Any process that modulates the rate or frequency of conjugation with cellular fusion.
Identifier: GO:0031137
Parent terms: is a regulation of reproductive process
Regulates: regulates conjugation with cellular fusion
Child terms with annotated genes: negative regulation of conjugation with cellular fusion (17); positive regulation of conjugation with cellular fusion (13)
